Gene set: LINC02473
Species: Homo sapiens
Database: Enrichr library lncHUB lncRNA Co-Expression
Set type: genes whose expression correlates most with the named gene across public RNA-seq samples
Resource: https://amp.pharm.mssm.edu/lnchub/

Genes (100):
ACTR3B, AGBL5, ANKRD16, ANKZF1, ARHGAP39, ARMC10, C19orf44, C2CD4D, CABLES2, CDK16, CLDN3, CLK2, CMTM7, CNBD2, COL11A2, COX5B, CRYGB, CRYGC, CSNK2B, CTXN1, DFFB, DMAC1, DOK5, DXO, E2F5,
EFNA4, EHMT2, EMX2, EN1, EPHB3, FOLR1, GLI4, HOXD3, HOXD4, IER5L, IFT172, IMPG2, INTS3, KHDC4, KLHL14, KNOP1, KRTAP5-1, LSM2, MEIS1, METTL26, MEX3A, MFGE8, MISP3, MUC16, NOL4L,
NPFFR1, NR2F6, NRBP2, NXNL2, PADI2, PARS2, PPP1R16A, PRR7, PUF60, RAVER1, RBM38, REP15, RNF5, ROPN1, ROPN1B, RPL18A, RPP38, RPS10, RPS10-NUDT3, RPS27A, RPS7, RTKN, SAMD1, SAMD10, SHC4,
SLC44A2, SOX12, SOX17, SPATA12, STK36, TATDN1, TBX19, TFAP4, TIGD1, TIGD4, TMEM183A, TMEM63A, TMEM89, TMPRSS3, TRIM27, USP21, WT1, YJU2B, ZBTB12, ZNF250, ZNF443, ZNF485, ZNF579, ZSCAN16, ZSWIM4
